amylin receptor signaling pathway
Bos taurus, Gene Ontology annotations

A G protein-coupled receptor signaling pathway initiated by amylin binding to its receptor on the surface of a target cell, and ending with the regulation of a downstream cellular process.

Identifier: GO:0097647
Synonyms: amilyn receptor signalling pathway
Parent terms: is a calcitonin family receptor signaling pathway
Child terms with annotated genes: amylin receptor 2 signaling pathway (1); amylin receptor 3 signaling pathway (1)
Aspect: biological process
Evidence codes: IEA electronic annotation; ISS sequence or structural similarity

Genes annotated directly (2):
- IAPP (islet amyloid polypeptide): involved in, ISS
- RAMP3 (receptor activity modifying protein 3): involved in, IEA

Further genes annotated to more specific terms (1):
RAMP2
